# F-actin capping protein complex

Organism: Saccharomyces cerevisiae S288C
Source: Gene Ontology annotations
Aspect: cellular component
Evidence codes: IBA biological aspect of ancestor; IDA direct assay; IEA electronic annotation; IMP mutant phenotype; IPI physical interaction

A heterodimer consisting of alpha and beta subunits that binds to and caps the barbed ends of actin filaments, thereby regulating the polymerization of actin monomers but not severing actin filaments.

Genes annotated directly (2):
- CAP1 (Cap1p): part of, IDA PMID:14769858; IMP PMID:14769858; IPI PMID:14769858; IEA; 1 more
- CAP2 (F-actin-capping protein subunit beta): part of, IDA PMID:14769858; IMP PMID:14769858; IPI PMID:14769858; IEA; 1 more

Identifier: GO:0008290
Parent terms: is a protein-containing complex; part of actin cytoskeleton
